Salazinic acid
Homo sapiens, DSigDB

Evidence: PubChem bioassay activity

Targets (53):
- BAZ2B (bromodomain adjacent to zinc finger domain 2B): Potency 19.9526 uM
- SUMO1 (small ubiquitin like modifier 1)
- POLH (DNA polymerase eta): Potency 2.8184 uM
- SENP1 (SUMO specific peptidase 1)
- SIX1 (SIX homeobox 1)
- TNNI3 (troponin I3, cardiac type)
- RBBP9 (RB binding protein 9, serine hydrolase)
- POLK (DNA polymerase kappa): Potency 0.7943 uM
- PABPC1 (poly(A) binding protein cytoplasmic 1)
- PREPL (prolyl endopeptidase like)
- L3MBTL1 (L3MBTL histone methyl-lysine binding protein 1): Potency 2.8184 uM
- ATG4B (autophagy related 4B cysteine peptidase)
- PAFAH1B3 (platelet activating factor acetylhydrolase 1b catalytic subunit 3)
- CACNA1B (calcium voltage-gated channel subunit alpha1 B): IC50 12.5 uM; IC50 14.8 uM
- SAE1 (SUMO1 activating enzyme subunit 1)
- PIN1 (peptidylprolyl cis/trans isomerase, NIMA-interacting 1): Potency 3.1623 uM
- RGS12 (regulator of G protein signaling 12)
- UBE2I (ubiquitin conjugating enzyme E2 I)
- RAD51 (RAD51 recombinase): Mean IC50 8.017 uM
- EIF4H (eukaryotic translation initiation factor 4H)
- WRN (WRN RecQ like helicase): Potency 3.5481 uM
- PPP1CA (protein phosphatase 1 catalytic subunit alpha)
- DNMT1 (DNA methyltransferase 1)
- CTDSP1 (CTD small phosphatase 1)
- ABHD5 (abhydrolase domain containing 5, lysophosphatidic acid acyltransferase)
- GRK2 (G protein-coupled receptor kinase 2)
- TNNT2 (troponin T2, cardiac type)
- NFE2L2 (NFE2 like bZIP transcription factor 2)
- MCL1 (MCL1 apoptosis regulator, BCL2 family member)
- DLD (dihydrolipoamide dehydrogenase)
- PLA2G7 (phospholipase A2 group VII)
- HKDC1 (hexokinase domain containing 1)
- TNNC1 (troponin C1, slow skeletal and cardiac type)
- MAPT (microtubule associated protein tau): Potency 15.8489 uM
- POLB (DNA polymerase beta): Potency 2.2387 uM
- PTPN5 (protein tyrosine phosphatase non-receptor type 5)
- RUNX1 (RUNX family transcription factor 1)
- PLK1 (polo like kinase 1): Potency 7.5193 uM
- GNAI1 (G protein subunit alpha i1)
- VCP (valosin containing protein)
- FEN1 (flap structure-specific endonuclease 1): Potency 3.5481 uM
- UBA2 (ubiquitin like modifier activating enzyme 2)
- GFER (growth factor, augmenter of liver regeneration)
- CBFB (core-binding factor subunit beta)
- PLIN5 (perilipin 5)
- PAFAH2 (platelet activating factor acetylhydrolase 2)
- STK33 (serine/threonine kinase 33)
- KEAP1 (kelch like ECH associated protein 1)
- VDR (vitamin D receptor): Potency 17.7828 uM
- KAT2A (lysine acetyltransferase 2A): Potency 15.8489 uM
- BCL2L1 (BCL2 like 1)
- POLI (DNA polymerase iota): Potency 1.122 uM
- THRB (thyroid hormone receptor beta): Potency 11.2202 uM
